Disease: Wide nose
Species: Homo sapiens
Database: DisGeNET, all sources
UMLS: C0426421
Class: Finding

Score 0.1 to 0.3 (87):
ACTB, ACTG1, ACY1, ATP6V1B2, AVP, BUB1, BUB1B, COX7B, DVL1, DVL3, GPC4, FGFR1, FHL1, FOXG1, FUCA1, FZD2, HCCS, IDUA, KCNH1, KIF11, KIF22, MECP2, MGP, KMT2A, NOTCH2,
PAFAH1B1, PTEN, RPS6KA3, SKIC2, SMARCA4, SMARCB1, SMARCE1, STAT3, CDKL5, STXBP1, TBX1, WNT5A, YWHAE, MOGS, HMGA2, GDF5, ARID1A, OFD1, AIP, BUB3, CRLF1, TRIP13, GABBR2, SKIC3, CEP57,
SEC23A, STAMBP, MAN1B1, NTNG1, CAMTA1, GRIP1, KAT6B, CLCF1, LEMD3, SIN3A, TCTN3, DONSON, PAM16, LARP7, OTUD6B, NANS, TMCO1, NDUFB11, QRICH1, RNF125, DYNC2I1, CHD7, WDR35, IFT80, CHD8,
VPS33A, ALG12, DYNC2H1, TBL1XR1, FRAS1, GPR101, ZNF341, DYNC2I2, COG7, TRMT10A, CKAP2L, ADAMTS18
